Fukuyama Type Congenital Muscular Dystrophy
Homo sapiens, DisGeNET, curated associations

UMLS: C0410174
Class: Disease or Syndrome

Associated genes (14):
- FKTN (fukutin): score 1.00; CTD, GENOMICS_ENGLAND, UNIPROT; 13 papers
- FKRP (fukutin related protein): score 0.44; CTD; 0 papers
- DAG1 (dystroglycan 1): score 0.40; CTD; 0 papers
- POMGNT1 (protein O-linked mannose N-acetylglucosaminyltransferase 1 (beta 1,2-)): score 0.32; CTD; 0 papers
- LARGE1 (LARGE xylosyl- and glucuronyltransferase 1): score 0.31; CTD; 0 papers
- POMT2 (protein O-mannosyltransferase 2): score 0.31; CTD; 0 papers
- RXYLT1 (ribitol xylosyltransferase 1): score 0.30; CTD; 0 papers
- POMT1 (protein O-mannosyltransferase 1): score 0.30; CTD; 0 papers
- B4GAT1 (beta-1,4-glucuronyltransferase 1): score 0.30; CTD; 0 papers
- GMPPB (GDP-mannose pyrophosphorylase B): score 0.30; CTD; 0 papers
- POMK (protein O-mannose kinase): score 0.30; CTD; 0 papers
- POMGNT2 (protein O-linked mannose N-acetylglucosaminyltransferase 2 (beta 1,4-)): score 0.30; CTD; 0 papers
- B3GALNT2 (beta-1,3-N-acetylgalactosaminyltransferase 2): score 0.30; CTD; 0 papers
- CRPPA (CDP-L-ribitol pyrophosphorylase A): score 0.30; CTD; 2 papers
